GO term: fumarylpyruvate hydrolase activity
Species: Sus scrofa
Database: Gene Ontology annotations
Description: Catalysis of the reaction: fumarylpyruvate + H2O = fumarate + pyruvate + H+.
Identifier: GO:0034545
Parent terms: is a hydrolase activity, acting on carbon-carbon bonds, in ketonic substances
Aspect: molecular function
Evidence codes: IEA electronic annotation

Genes annotated directly (1):
- FAHD1 (FAH domain containing oxaloacetate decarboxylase 1): enables, IEA
